# INO80B

Organism: Homo sapiens
Source: Harmonizome dataset Pathway Commons Protein-Protein Interactions
Set type: interacting protein
Association: protein-protein associations from low-throughput or high-throughput protein-protein interaction data
Measurement: association by data aggregation

INO80 complex subunit B. This gene encodes a subunit of an ATP-dependent chromatin remodeling complex, INO80, which plays a role in DNA and nucleosome-activated ATPase activity and ATP-dependent nucleosome sliding. Readthrough transcription of this gene into the neighboring downstream gene, which encodes WW domain-binding protein 1, generates a non-coding transcript. [provided by RefSeq, Feb 2011] (NCBI Entrez Gene Database, 83444)

Genes (105):
CHD2, OGT, ACTL6A, ZNF462, SART1, ADRM1, MORF4L2, FAM120C, ZNF106, PSMB5, ZNF687, HNF4A, EAF1, ZNF317, PARP12, YY1, PSMA5, PSMB2, VPS72, ALPP, ZNF592, PSMC5, CASTOR3P, PSMC4, PSMC2,
BEND3, BCKDK, RUVBL1, STOM, ARID5B, WDR33, CD81, PSMB1, TCF3, ZNF362, ACTR8, EPC2, RREB1, PSMD4, PLSCR4, IGFBP2, INO80D, MCRS1, PSMD12, EPC1, YEATS4, ACTR5, ZSCAN12, PSMA4, KAT5,
PSMD3, H2BC21, PSMD1, PSMD11, PSMD6, PSMD14, ONECUT1, ZNF768, PSMA1, ZMYND11, DHX30, ALDH18A1, UIMC1, TRRAP, ACTR6, ERVK-19, PSMA7, SPTBN1, PSMD13, PSMB6, ZNHIT1, CENPV, MORF4L1, PPP1R10, PSMD2,
INO80, RBAK, ING3, UCHL5, EP400, MEAF6, PSMD7, RANGAP1, TFPT, ADARB2, PSMC1, PSMA6, PSMC3, DMAP1, NFRKB, PSMA2, RUVBL2, MRGBP, PSMB4, SUMO1, PSMC6, RSBN1, SRCAP, PSMD8, INO80C,
CHD8, BRD8, INO80E, PSMA3, ZNF174

Link: http://www.ncbi.nlm.nih.gov/gene/83444
